succinate-CoA ligase (GDP-forming) activity (GO:0004776)
Homo sapiens, miEAA, GO Annotations indirect mature

microRNAs (18):
- hsa-miR-5581-5p
- hsa-miR-6832-3p
- hsa-miR-6887-3p
- hsa-miR-339-5p
- hsa-miR-6756-3p
- hsa-miR-6793-3p
- hsa-miR-423-3p
- hsa-miR-3127-3p
- hsa-miR-4297
- hsa-miR-4659b-3p
- hsa-miR-92a-3p
- hsa-miR-6734-3p
- hsa-miR-6875-3p
- hsa-miR-3679-3p
- hsa-miR-627-3p
- hsa-miR-124-3p
- hsa-miR-4659a-3p
- hsa-miR-2355-5p
